Organism: Caenorhabditis elegans
Source: WormEnrichr library GO Biological Process AutoRIF
Set type: genes linked to the term through PubMed papers that mention both

Genes (54):
- aip-1 (AN1-type domain-containing protein)
- ajm-1 (Apical junction molecule;Apical junction molecule ajm-1)
- atn-1 (Alpha-actinin, sarcomeric)
- ced-10 (Ras-related protein ced-10)
- cpi-1 (Cystatin cpi-1)
- cyk-1 (WAPL domain-containing protein)
- dbn-1 (DreBriN 1/DreBriN-like (where Drebrin is from Developmentally REgulated BRaIN protein) family homolog)
- deb-1 (Vinculin)
- dlg-1 (Disks large homolog 1)
- dyn-1 (Dynamin)
- ehbp-1 (EH domain-binding protein 1)
- erm-1 (Moesin/ezrin/radixin homolog 1)
- exc-6 (Excretory canal abnormal protein 6)
- fhod-1 (FH1/FH2 domain-containing protein 3;FH1/FH2 domain-containing protein 3-like;Formin HOmology Domain)
- gpr-1 (G-protein regulator 1)
- ifb-2 (Intermediate filament protein ifb-2)
- ifc-2 (IF rod domain-containing protein;Intermediate Filament, C;Intermediate filament protein ifc-2)
- ifo-1 (Intermediate Filament Organize)
- ketn-1 (Kettin homolog)
- let-23 (Receptor tyrosine-protein kinase let-23;receptor protein-tyrosine kinase)
- let-413 (PDZ domain-containing protein;Protein Scribble homolog let-413)
- let-502 (Rho-associated protein kinase let-502)
- lin-5 (Spindle apparatus protein lin-5)
- mlc-4 (Myosin regulatory light chain)
- mlc-5 (Myosin-2 essential light chain)
- mrck-1 (Serine/threonine-protein kinase mrck-1;non-specific serine/threonine protein kinase)
- mup-2 (Troponin T)
- myo-3 (Myosin-3)
- nmy-2 (Myosin-11)
- pak-1 (Serine/threonine-protein kinase pak-1)
- par-6 (Partitioning defective protein 6)
- pat-10 (EF-hand domain-containing protein)
- pat-2 (Integrin alpha pat-2)
- pat-3 (Integrin beta pat-3)
- pfn-1 (Profilin-1)
- pkc-3 (Protein kinase C-like 3)
- pph-6 (Serine/threonine-protein phosphatase 6 catalytic subunit)
- rab-10 (Ras-related protein Rab-10)
- saps-1 (Serine/threonine-protein phosphatase 6 regulatory subunit)
- sem-5 (Sex muscle abnormal protein 5)
- sma-1 (Spectrin beta chain)
- sma-5 (Mitogen-activated protein kinase sma-5;Protein kinase domain-containing protein)
- spc-1 (Spectrin alpha chain)
- tln-1 (FERM domain-containing protein;I/LWEQ domain-containing protein;Talin central domain-containing protein)
- unc-115 (Actin-binding lim zn-finger protein limatin involved in axon guidance)
- unc-15 (Paramyosin)
- unc-60 (Actin-depolymerizing factor 2)
- unc-70 (Spectrin beta chain)
- unc-78 (Actin-interacting protein 1)
- unc-87 (Protein unc-87)
- unc-96 (CRE-UNC-96 protein)
- unc-98 (Zinc finger protein unc-98)
- vab-19 (ANK_REP_REGION domain-containing protein)
- wdr-46 (WD repeat-containing protein 46)

Set: actin filament organization (GO:0007015)
